MYL11 (Homo sapiens): relations recorded in MSigDB transcription factor motif sets

MYL11 has its expression controlled by HNF4A; LMO2; MAZ; MEF2A; MYOD1; REPIN1; SREBF1; SRF; TCF3.